Drugs and their targets in the Therapeutic Target Database (DSigDB)
Organism: Homo sapiens
Each line gives the genes, then the name.

inhibitor of BRAF -> CHEMBL199800
inhibitor of BRAF; drug s of BRAF -> Vemurafenib
inhibitor of BRAF; drug s of BRAF -> Dabrafenib
inhibitor of BRAF -> pyrazolo[1,5-a]pyrimidine-3-carboxylate
inhibitor of BRAF -> CHEMBL425576
inhibitor of BRAF; drug s of BRAF -> AGN-PC-0BMIYW
inhibitor of BTK -> lfm-a13
inhibitor of C1S, PGR; drug s of C1S -> Tanaproget
inhibitor of C1S, PDE5A; drug s of C1S, PDE5A -> sildenafil
inhibitor of C3 -> Ac-I[CVFQDWGHHRC]T-NH2
inhibitor of C3 -> Ac-ICVWQDWGAHRCT-NH2
inhibitor of C3 -> Ac-I[CV(Dht)QDWGAHRC]T
inhibitor of C3 -> Ac-ICV(2Nal)QDWGAHRCT-NH2
inhibitor of C3 -> Ac-I[CVSQDWGHHRC]T-NH2
inhibitor of C3 -> Ac-ICV(5MeW)QDWGAHRCT-NH2
inhibitor of C3 -> Ac-I[CV(Bta)QDWGAHRC]T
inhibitor of C3 -> Ac-I[CVWQDWGAHRC]T
inhibitor of C3 -> Ac-I[CVTQDWGHHRC]T-NH2
inhibitor of C3 -> Ac-I[CV(Bpa)QDWGAHRC]T-NH2
inhibitor of C3 -> Ac-I[CVWQDWGAHRC]dT
inhibitor of C3 -> Ac-I[CVYQDWGAHRC]T-NH2
inhibitor of C3 -> Ac-I[CV(1Nal)QDWGAHRC]T
inhibitor of C3 -> Ac-I[CV(2Igl)QDWGAHRC]T-NH2
inhibitor of C3 -> Ac-I[CV(2Nal)QDWGAHRC]T
inhibitor of C3 -> Ac-I[CV(2Nal)QDWGAHRC]T-NH2
inhibitor of C3 -> Ac-I[CVWQDWGHHRC]T-NH2
inhibitor of C3 -> Ac-ICVWQD(5fW)GAHRCT-NH2
inhibitor of C3 -> CHEMBL269043
inhibitor of C3 -> Ac-I[CV(Bta)QDWGAHRC]T-NH2
inhibitor of C3 -> Ac-I[CV(Yphs)QDWGAHRC]I-NH2
inhibitor of C3 -> Ac-ICV(5fW)QDWGAHRCT-NH2
inhibitor of C3 -> Ac-I[CVHQDWGHHRC]T-NH2
inhibitor of C3 -> Ac-I[CV(Bpa)QDWGAHRC]T
inhibitor of C3 -> Ac-I[CV(2Igl)QDWGAHRC]T
inhibitor of C3 -> Ac-I[CVWQDWG(Abu)HRC]T-NH2
inhibitor of C3 -> Ac-I[CVWQDWGWHRC]T-NH2
inhibitor of CA1 -> trans-2-(4-Methylphenyl)vinylboronic acid
inhibitor of CA1 -> 4-nitrophenyl phosphate
inhibitor of CA1 -> trans-3-Phenyl-1-propen-1-ylboronic acid
inhibitor of CA1 -> 4-Phenoxyphenylboronic acid
